# Protein phosphatase 2 regulatory subunits (PPP2R)

Organism: Homo sapiens
Source: HGNC gene groups

PPP2R subunits direct the substrate specificity of protein phosphatase 2 catalytic (PPP2C) subunits.

Members (15):
PPP2R2A, PPP2R2B, PPP2R2C, PPP2R2D, PPP2R3A, PPP2R3B, PPP2R3C, PPP2R5A, PPP2R5B, PPP2R5C, PPP2R5D, PPP2R5E, STRN, STRN3, STRN4

Identifier: HGNC group 696
